Gene set: BL8796 (DAB2IP)
Species: Homo sapiens
Database: Harmonizome dataset NURSA Protein Complexes
Set type: protein complex
Association: protein-protein complex associations by identification of protein in complex recovered using IP-MS
Measurement: protein complex by immuno-precipitation followed by mass spectrometry

Genes (104):
ACTG1, ACTG2, ARMC7, C4B, CARS1, CBR1, CCT2, CCT3, CDC5L, DAB2IP, DCD, DDX17, DDX39A, DDX5, DHX9, DOCK11, DOCK9, EDC4, EEF1A2, EEF1G, EIF3F, EIF4A2, EIF4A3, FLACC1, FLNA,
FOCAD, GTF3C1, HIP1R, HNRNPK, HNRNPR, HNRNPU, HSP90AB1, HSPA1B, HSPA2, HSPA5, HSPA6, HSPA8, KCTD5, KHDRBS1, KIFC1, LGALS7B, LMNA, MATR3, MDC1, METTL16, MKI67, MTA2, NAT10, NPM1, NUCLEOLIN,
NUMA1, OVOS1P, PABPC3, PABPC4, PBRM1, PCBP1, PCDH12, PHKA1, POLDIP3, POLR1C, PRDX1, PSPC1, RABEP2, RASAL2, RBBP7, RFC4, RPL10A, RPL11, RPL12, RPL13, RPL22, RPLP1, RPLP2, RPS15A, RPS18,
RPS4Y2, RPS8, RUVBL2, SCRIB, SLX4IP, SNRPD3, SPATS2, STAT5A, STAT5B, TACC3, TAF4, TARDBP, TCOF1, THSD1, TOP2A, TUBA1C, TUBA3E, TUBB, TUBB2A, TUBB6, U2AF1, UBA52, VARS1, VIM, WAPL,
WDFY1, WIPI2, WTAP, ZNRD2
